GO term: small nuclear ribonucleoprotein complex
Species: Rattus norvegicus
Database: Gene Ontology annotations
Description: A ribonucleoprotein complex that contains at least one RNA of the small nuclear RNA (snRNA) class and as well as its associated proteins. These are typically named after the snRNA(s) they contain, e.g. U1 snRNP, U4/U6 snRNP, or 7SK snRNP. Many, of these complexes become part of the spliceosome involved in splicing of nuclear mRNAs. Others are involved in regulation of transcription elongation or 3'-end processing of replication-dependent histone pre-mRNAs.
Identifier: GO:0030532
Synonyms: small nuclear ribonucleoprotein; snRNP
Parent terms: is a Sm-like protein family complex; is a nuclear protein-containing complex; is a ribonucleoprotein complex
Child terms with annotated genes: U7 snRNP (9); spliceosomal snRNP complex (898); 7SK snRNP (3)
Aspect: cellular component
Further genes annotated only to more specific terms: 893
Evidence codes: IDA direct assay; IEA electronic annotation; ISO sequence orthology; ISS sequence or structural similarity

Genes annotated directly (6):
- Arfgef1 (ARF guanine nucleotide exchange factor 1): part of, ISS; IEA; ISO
- Prpf8 (pre-mRNA processing factor 8): part of, IDA PMID:1707521
- Sf3b1 (splicing factor 3b, subunit 1): part of, ISO
- Slu7 (spliceosome associated SLU7): part of, IEA; ISO; ISS PMID:15181151
- Snrpb2 (small nuclear ribonucleoprotein polypeptide B2): part of, IDA PMID:1707521
- Snrpf (small nuclear ribonucleoprotein polypeptide F): part of, IEA; ISO

Genes annotated directly: part of, IEA (6):
LOC120100604 Snrnp200 Snrpa1 Snrpd2 Snrpg Snrpgl1
